# immunodeficiency 57

Organism: Rattus norvegicus
Source: Alliance of Genome Resources disease annotations
Evidence codes: IEA electronic annotation

A primary immunodeficiency disease characterized by recurrent infections starting in the first year of life, lymphopenia, altered production of various cytokines, inflammatory polyarthritis, and chronic active inflammation of the digestive tract that has material basis in homozygous or compound heterozygous mutation in the RIPK1 gene on chromosome 6p25.2.

Associated genes (1):
- Ripk1 (receptor interacting serine/threonine kinase 1): implicated via orthology, IEA based on RIPK1 (Hsa)

Identifier: DOID:0111952
Synonyms: IMD57; immune dysregulation-inflammatory bowel disease-arthritis-recurrent infections-lymphopenia syndrome; immune dysregulation-inflammatory bowel disease-arthritis-recurrent infections syndrome; immunodeficiency 57 with autoinflammation
Parent terms: is a autosomal recessive disease; is a primary immunodeficiency disease
